Organism: Gallus gallus
Source: Gene Ontology annotations
Aspect: molecular function
Evidence codes: IBA biological aspect of ancestor; IEA electronic annotation; ISS sequence or structural similarity

Genes annotated directly (2):
- CHPT1 (choline phosphotransferase 1): enables, IEA; ISS; IBA
- CEPT1 (choline/ethanolamine phosphotransferase 1): enables, IEA; IBA; ISS

GO term: diacylglycerol cholinephosphotransferase activity
Catalysis of the reaction: CDP-choline + 1,2-diacylglycerol = CMP + a phosphatidylcholine.
Identifier: GO:0004142
Parent terms: is a CDP-alcohol phosphatidyltransferase activity
